Adhesion of lung
Homo sapiens, DisGeNET, all sources

UMLS: C0264544
Class: Disease or Syndrome

Score below 0.1, mostly text-mined (7):
ICAM1, FN1, GSTA1, HOXC10, TGFB1, SRA1, IGSF10
